# cytoskeletal anchoring at plasma membrane

Organism: Homo sapiens
Source: miEAA, miRPathDB GO Biological process mature

microRNAs (1):
- hsa-miR-222-3p
